Sebgland, Skin
Mus musculus, singleCellBase

Papers: The aging skin microenvironment dictates stem cell behavior
Tissue: Skin

Markers, PMID 32094197 (4):
Mgst1, Pparg, Igfbp2, Prdm1
